Disease: schistosomiasis
Species: Rattus norvegicus
Database: Alliance of Genome Resources disease annotations
Description: A parasitic helminthiasis infectious disease that involves infection of the intestine, urinary tract, skin, liver and spleen caused by multiple species of the trematode fluke of the genus Schistosoma. The symptoms include fever, chills, nausea, abdominal pain, diarrhea, malaise, myalgia, liver and spleen enlargement, rash and hematuria.
Identifier: DOID:1395
Synonyms: bilharziases; Bilharziasis; Katayama Fever; schistosomiases
Parent terms: is a fasciolopsiasis
Child terms with annotated genes: intestinal schistosomiasis (7); urinary schistosomiasis (4)
Evidence codes: IEA electronic annotation; IEP expression pattern

Associated genes (5):
- Bud31 (BUD31 spliceosome associated protein): marker, IEP PMID:22686541
- Krt18 (keratin 18): marker via orthology, IEA based on KRT18 (Hsa)
- RT1-Db1 (RT1 class II, locus Db1): implicated via orthology, IEA based on HLA-DRB1 (Hsa)
- RT1-Db2 (RT1 class II, locus Db2): implicated via orthology, IEA based on HLA-DRB1 (Hsa)
- Serpinf1 (serpin family F member 1): implicated via orthology, IEA based on SERPINF1 (Hsa)

Further genes annotated to more specific terms (11):
- Cd1d1 (CD1d1 molecule)
- Mir223 (microRNA 223)
- Il13 (interleukin 13)
- Ihh (Indian hedgehog signaling molecule)
- RT1-Ba (RT1 class II, locus Ba)
- Il33 (interleukin 33)
- Stat6 (signal transducer and activator of transcription 6)
- Ctla4 (cytotoxic T-lymphocyte-associated protein 4)
- Pdcd1 (programmed cell death 1)
- Il5 (interleukin 5)
- Cd86 (CD86 molecule)
